Organism: Caenorhabditis elegans
Source: Alliance of Genome Resources disease annotations
Evidence codes: IEA electronic annotation; IMP mutant phenotype

Associated genes (1):
- fah-1 (Fumarylacetoacetase): implicated via orthology, IEA based on FAH (Hsa), Fah (Mmu), Fah (Rno) | implicated, IMP PMID:18227072

Disease: tyrosinemia type I
A tyrosinemia that has material basis in deficiency of the enzyme fumarylacetoacetate hydrolase resulting in an increase in fumarylacetoacetate which inhibits previous steps in tyrosine degradation leading to an accumulation of tyrosine in the body.
Identifier: DOID:0050726
Synonyms: FAH-RELATED DISORDER; hepatorenal tyrosinemia; hepatorenal tyrosinemias; hereditary tyrosinemia, type I; type I hypertyrosinemia; tyrosinemia type 1
Parent terms: is a tyrosinemia
